Organism: Homo sapiens
Source: Rat Genome Database disease ontology annotations
Evidence codes: IAGP association of genotype and phenotype

Genes annotated directly (1):
- TUBA8 (tubulin alpha 8): IAGP from ClinVar PMID:18414213; IAGP from ClinVar PMID:25741868; IAGP from ClinVar PMID:28492532

Disease: Polymicrogyria with Optic Nerve Hypoplasia
Identifier: DOID:9006775
Parent terms: is a complex cortical dysplasia with other brain malformations
